Relations of Homo sapiens IL18 in curated interaction databases, through Pathway Commons

IL18 interacts with ADIRF (IntAct/BioGRID) [PMID 32296183]; ATOH1 (IntAct) [PMID 33179750]; CASK (IntAct/BioGRID) [PMID 21988832]; CASP1 (BioGRID/HPRD) [PMID 9334240, 12096920]; CASP3 (HPRD) [PMID 9334240]; CASP4 (BioGRID/HPRD) [PMID 12096920, 15326478]; CDH1 (BioGRID) [PMID 35831314]; CDK15 (IntAct/BioGRID) [PMID 28514442, 33961781]; CIT (BioGRID) [PMID 31586073]; CRIPTO (IntAct/BioGRID) [PMID 28514442, 33961781]; DFFA (BioGRID) [PMID 35831314]; DIAPH1 (BioGRID) [PMID 35831314]; EBF3 (IntAct) [PMID 33179750]; EIF4A3 (BioGRID) [PMID 35831314]; ELF2 (IntAct) [PMID 33179750]; ELK4 (IntAct) [PMID 33179750]; FAM24B (BioGRID) [PMID 33961781]; GABPA (IntAct) [PMID 33179750]; GPX4 (BioGRID) [PMID 33961781]; GTF2H2 (BioGRID) [PMID 35831314]; GTF2H2C (BioGRID) [PMID 35831314]; GTF2H2C_2 (BioGRID) [PMID 35831314]; IL18BP (BioGRID/HPRD) [PMID 11907126]; IL18R1 (IntAct/DIP/HPRD) [PMID 9325300, 25261253]; IL18RAP (DIP/HPRD) [PMID 9325300, 9792649].
IL18 interacts with IL1B (BioGRID) [PMID 32597834]; IL1RL2 (HPRD) [PMID 9325300]; ILF3 (BioGRID) [PMID 35831314]; KLF3 (IntAct) [PMID 33179750]; MYC (BioGRID) [PMID 29467282]; MYO10 (BioGRID) [PMID 36861887]; PRKDC (BioGRID) [PMID 35831314]; PROX1 (IntAct) [PMID 33179750]; RAC1 (BioGRID) [PMID 33961781]; ROCK1 (BioGRID) [PMID 35831314]; SERPINB4 (IntAct/BioGRID) [PMID 28514442, 33961781]; SHMT2 (BioGRID) [PMID 22658674]; SMAD4 (IntAct) [PMID 33179750]; SP4 (IntAct) [PMID 33179750]; SPIB (IntAct) [PMID 33179750]; SPIC (IntAct) [PMID 33179750]; STX17 (BioGRID) [PMID 33961781]; TFAP2B (IntAct) [PMID 33179750]; TFAP2E (IntAct) [PMID 33179750]; TPT1 (BioGRID) [PMID 35831314]; UNC45A (BioGRID) [PMID 35831314]; WASHC3 (IntAct/BioGRID) [PMID 28514442, 33961781]; ZDHHC7 (IntAct) [PMID 33179750]; ZIC1 (IntAct) [PMID 33179750]; ZIC3 (IntAct) [PMID 33179750].
IL18 interacts with ZNF747 (IntAct/BioGRID) [PMID 28514442, 33961781].